Disease: neurodevelopmental disorder with seizures and gingival overgrowth
Species: Danio rerio
Database: Alliance of Genome Resources disease annotations
Description: A syndrome characterized by a variable phenotype primarily including seizures, gingival overgrowth, a prominent mandible or cherubism, and mental deterioration that has material basis in homozygous or compound heterozygous mutation in the TBC1D2B gene on chromosome 15q24. Other more variable features include coarse facial features, optic atrophy, sensorineural hearing loss, ataxia, hypotonia, delayed development or developmental regression, cerebellar or cerebral atrophy, and enlarged brain ventricles.
Identifier: DOID:0070651
Synonyms: NEDSGO
Parent terms: is a autosomal recessive disease; is a epilepsy; is a syndrome; is a gingival overgrowth; is a Neurodevelopmental Disorders
Evidence codes: IEA electronic annotation

Associated genes (1):
- tbc1d2b (TBC1 domain family, member 2B): implicated via orthology, IEA based on TBC1D2B (Hsa)
